Gene set: PA-TU-8988T
Species: Homo sapiens
Database: Harmonizome dataset Klijn et al., Nat. Biotechnol., 2015 Cell Line Gene Expression Profiles
Set type: cell line
Association: gene-cell line associations by differential expression of gene across cell lines
Measurement: gene expression by RNA-seq

High expression (694):
PPME1, DYSF, ZNF430, CAPNS1, TBC1D5, MIR4741, ZNF431, CHRNB1, PURA, POC1A, KPNB1, EPG5, RBBP8, SIPA1L3, ZNF566, BST1, SCAP, CMTM3, MRPS12, RMC1, CDC27, PTDSS2, WTIP, CFAP20, XPA,
RGS10, POGLUT3, BLTP2, CLPTM1L, MED29, GALNS, APPL1, ACTR8, IMPACT, C8orf58, DCTD, PAF1, TMEM40, B3GLCT, PAK4, RPL13AP20, C2CD3, RPL26L1, FTO, SAMD4B, CCDC102A, PRMT3, FBXO17, MAP2K3, SPAG5-AS1,
EOGT, SDHA, LATS2, KIAA1549L, ADM, LOC100507395, LRCH3, BAD, USP10, MOK, PKN3, PRIMPOL, GANAB, TEAD1, CMIP, BRD9, NEMP2, DOCK1, NPHP3-AS1, H2AX, DIAPH3, NT5E, FLII, PSMD8, TFE3,
CHST14, PI4K2A, ZNF714, ERAL1, TXNRD3, NUTF2, VPS4A, LOC100268168, PDPR, PROSER2, SGO1, CAPN7, CCN2, SPAG5, ASB14, UNC119, FADS3, MAP6D1, YIF1B, SKP2, LOC728752, PARVA, RPGRIP1L, DDX19A, WWC2,
CFAP97, CRY1, CENPA, AHNAK, E2F4, LRFN1, ETS1, DCP1A, MIR564, SPIN2B, SLC12A4, POLR2L, ERCC6L2, PKP4, MIR4743, ELAC2, EMC8, DDX10, CKAP5, RSPRY1, SH3BP5L, CRIM1, SPIN2A, PRKAR2A, RBSN,
EXOG, IFRD2, GPR137, SRF, TTC7B, CCDC86, BRD7, EHD1, TANGO6, NIP7, PATL1, USP2-AS1, LRRC20, NEK4, ADAMTSL4, CBX1, AMOTL2, EXOSC7, PDCD6IP, MAML1, SARS2, ZNF567, IP6K1, POLR2C, KIF15,
SCRN2, SLC7A6OS, PIGS, ELP6, CHMP1A, SEC22C, LAMP3, ZW10, SKA3, EXOSC6, ZNF699, PEAR1, CATSPERZ, RFT1, CASP3, KLHDC4, MTHFSD, HSP90AA1, NUDCD1, NUCLEOLIN, AGAP1, ELP3, BTBD10, CYP20A1, PTPN11,
TRMT11, CKAP2L, HSPA13, TMEM115, ILK, DNAJB6, ROPN1L, MTMR12, PRKCE, ZNF607, ZNF185, TTC27, SMARCE1, C19orf33, KCTD14, UAP1, IPO8, FBXO43, AMFR, PM20D2, MT1E, NUP98, DHODH, RPL23A, OSBPL1A,
TMEM109, ARL2BP, PDHB, SSR3, STIMATE, DYNC1LI1, XKR9, VPS26B, ZNF585A, RELA, CTIF, ERLIN1, COTL1, PRDM10-DT, ANKRD33B, KIFC3, CTPS1, CNOT1, WWOX, DNAJC21, PSMC1, GID4, TMEM18, LIMS2, TRIO,
ZNF585B, PSMD2, MED23, ZNF850, NAT10, NFATC2, MSX1, ZNF420, PSMD7, SLC7A1, FLOT2, UNG, CSNK2A2, ABCC4, MIEF2, POLDIP2, RAD54L2, ZNF527, MIR3610, PHLPP2, PGBD3, LSMEM2, CEP135, STIMATE-MUSTN1, DRAP1,
LARS2, ZNF25, CDC14B, RANBP10, PTGDR2, FAM241B, TXNRD2, MIR1178, TSLIG3C, CPNE2, CBL, SHC1, INCENP, DIPK2A, STIP1, NUDT21, ZNF442, CLASP2, FRG1, NEIL3, ACTRT3, PBRM1, DDHD2, BRIX1, DAP,
NSD2, PDE12, LETM2, DPY19L3, AP2A2, KIF11, EIF4G2, SH2D5, EXT1, FANCA, PRKX, HSP90AB1, DAGLB, NF2, NCAPD3, ARL13B, MIR4442, USP13, ACTN4, KRT10, PCNX4, CCT5, LRP3, PPP2R3B, SF3B3,
DUSP7, LYAR, TRIP13, WDR82, DHX30, SMC2, SUV39H1, SHISA5, LOC729162, NOCT, IFT54, NAE1, DNPH1, RPP40, TUBB6, SP2, CENPN, ARHGAP19, ACTR1B, SAC3D1, PALS1, MIR1226, USP22, TAF1A, DCAF1,
WNT5B, TENT4B, MAEA, RIC8A, KATNB1, RHOA, HSPA8, NT5C2, FAM169A, KLHL36, PTPN21, CTNNBIP1, PRSS54, TGFBR3, PEMT, SETD2, BEND7, ACOT9, ARHGAP19-SLIT1, LOC100289580, HYLS1, CIAPIN1, BCYRN1, LIMD1-AS1, TRIM44,
QSOX1, ZFP30, PTBP1, LIMD1, HACL1, DCTN1-AS1, SMC1A, FAF2, LATS1, SUPT6H, VPS35, ZFHX3, SLC35F2, DMKN, SPC25, NUP93, TAF1B, SNORD68, ZCCHC14, LOC389906, PSMC3, FJX1, HGSNAT, CCDC85C, SLMAP,
FLVCR1, LSM14A, SMYD5, E2F8, PDCD5, MAPKAPK3, CD83, PFDN4, TENT4A, ADARB1, PDCD6, BOP1, ZNF260, KXD1, MATN2, DOCK4, DDX19B, CRTAP, ZNF674, TP53, LOC100506860, PIEZO1, DPF1, ZNF880, RUFY1,
ACD, FAM53A, ZWINT, APLP2, PAK2, QTMAN, ZNF620, ATP7B, CUL5, ERCC6, B9D1, TSPAN4, TATDN2, POLR2I, STOX1, NFKBIB, FHL1, GLTP, CRIPAK, THADA, NDC80, SLC30A3, SPA17, AP4E1, PIK3C3,
BPNT2, EBNA1BP2, CTR9, TRIM14, SIRT1, SNRPD1, TMEM170A, RRP9, PKD1L3, EIF4G1, UBA1, FBXL17, ZNF875, LEPR, NPC1, ZNF573, NFAT5, DTD1, CYLD, ARSB, MKRN2, ORC6, CSPG5, GNL3, CABYR,
DNAJA2, SNORD42B, CMTR2, PSMD6, TLCD5, HRAS, MAP3K7, PSMB1, SNORD67, EEF1AKMT1, USP4, WRNIP1, PLD6, CNTF, NUP210, LCAT, FOSL1, SMARCC1, SHCBP1, ZC3H18, CKAP2, TAX1BP3, CCN1, ABCA3, IPO7,
ZNF354B, DRG2, UQCRFS1, DRC8, SERPINE1, ANO6, PROSER2-AS1, L3HYPDH, TSSC4, MED14, PTPMT1, B3GNT1, AFG3L2, TYMSOS, SLC7A6, RBM3, PRPF19, TRIM68, C11orf68, CENPU, LTV1, CEP78, SLC75A1, FUNDC1, HNRNPUL2,
CHCHD4, TMEM181, PRDM11, CBFB, STK40, QRICH1, DHX38, KDM4D, RPL13, CATSPER1, MBTPS1, CFAP263, STARD13, FAM222B, ELK1, KIRREL2, NXF1, MLH1, EMSY, CMTM8, MKI67, RAET1E-AS1, CHST7, LTB, CPNE3,
MSH3, SIRT2, ATXN7, TMPPE, OTUD6B, RIN2, OSCAR, NAAA, TADA2B, RNF166, NUDT7, DUS2, ZBED1, OGFRL1, CHORDC1, FRMD6, IFFO2, ZDHHC7, MYEF2, DHRSX, TCTN2, ULK2, ZNF395, FNBP1, BCL9L,
ARHGEF12, C9orf40, LZTFL1, PHF12, GPKOW, GAL3ST3, NISCH, RAB1B, NUP43, TERF2, ULBP3, TLE4, COPS5, CNOT6, SPINDOC, CNEP1R1, PTPN23, CCDC22, FTCDNL1, RIPOR1, DENND6A, CCNB1, CANX, YARS2, LOC283922,
PPP1R14B, RFWD3, DYNC2H1, SLC25A26, TTLL5, ING2, USP28, SLC5A10, NT5DC1, ORAI1, KIAA1143, NSUN2, COA4, LINC01465, MED17, ZNF507, NUFIP2, MIR4745, ITGA3, LLGL1, ANO10, MANEA, SEH1L, ADI1, PPP4R2,
MRPL23, SEPTIN10, ANKRD26, SLC35D4, FLNC, MED20, GPRASP2, EXT2, LOC100506753, KIF17, ZNF461, NPRL3, ELK3, TBCB, SBF2-AS1, EEF1G, IKZF4, USP9X, G2E3, KARS1, CDCA4, ARHGEF28, RELT, LDHC, NHP2,
ZC3H14, FKTN, ABCB10, RNF26, TBC1D1, GSTM1, POLR2E, TRAM2, SIM2, HSDL1, CNOT10, ERBIN, MED16, POGLUT1, SPCS3, MACROD1, PRDM10, LOC100131132, PRKDC, PARD6A, PCID2, RAD18, ZBED11, SNORD49B, SELENOH,
ZBTB44, ACO1, ACYP2, ZNF319, NDUFS6, CAMK1, DBNDD2, NMT2, MT2A, MRPL17, ENKD1, SMURF2, CIT, EDC4, ALAS1, SYS1-DBNDD2, FBXO31, BBS2, RBL2, BANF1, CORO1C, CHIC2, STK25, ATP5F1D, TMEM245,
PEA15, ARHGAP11A, CDT1, G3BP1, MCRS1, NCAPG, DESI2, AXL, HEATR3, SYDE1, TASOR, SNORD4A, VAC14, SNORA23, OXSR1, CENPV, ALDH18A1, MTRR, FZD6

Low expression (561):
MAP2K4, ZNF18, GJA9, NEK9, SEPHS2, PCK2, WDR90, TSPAN10, SNORA5B, SMAD5-AS1, ITGB7, IL12RB2, FAM87B, TLE3, GRAMD2A, NPC1L1, MOCS3, EP300, ARID5B, LINC00957, NKPD1, SURF1, TUT4, SLC26A5, HSD17B8,
LOC283693, TEF, HEXIM2, CEL, SMAD4, BICDL3P, MIA-RAB4B, EVL, TPI1P2, SSR4, FAM86B3P, RAB4B, CEP95, PGK1, CELA2B, ME2, TMEM167B, TAS2R14, SCARNA15, RECQL5, PCP2, CYBC1, ZFAND6, GCC1, ITGB1BP2,
SPON2, EOLA1-DT, CUTALP, TRIT1, IRF9, ATP6V0B, JUNB, NLRP9, EPCIP-AS1, MXRA8, TMEM88, EPS8L1, ZBTB7B, PMS2P9, SLC13A4, NHLRC4, ATXN7L3, PLEKHM1P1, BMF, RTBDN, RAB2B, COX19, CCDC183, BTBD6, LYG1,
TSC22D3, RNF167, RNFT1, HNRNPH2, POLR1HASP, SELENOF, PPP1R3F, MAPK6, CRCP, CYB561D1, EIF1, HECTD3, DDX5, S100A1, DLGAP3, LENG9, HCST, TMEM53, LDHB, PLCB1, LINC01588, PGAM2, DBT, GNG4, SECTM1,
ZSCAN29, DRC1, LOC645405, RPTOR, ACTL10, AIFM3, IGBP1, HOOK2, METTL22, LAMTOR3, LUZP6, MTPN, TNFRSF18, GPR108, MIR3064, MCTS1, ALG1L2, MIR4315-2, RAB36, BDH2, MRM2, PDXDC1, THBS3, RAPGEFL1, YWHAG,
SPATA25, PTPRS, CBR4, GSTM3, ARHGAP5-AS1, DDIT4, VAMP1, LINC00482, RPL36A-HNRNPH2, LOC100507487, EOLA2-DT, BET1, ARHGAP30, PARS2, BCO2, HBP1, ZNF815P, TRIB1, SMARCA4, SMAD6, ACAP3, ID3, RALA, HSD11B1L, ZNF785,
SFI1, IQCN, GNG3, C15orf40, TOB1-AS1, LOC100507053, UBL4A, LAT, ATP6V1B1, KMT2E, LOC100506459, CCDC183-AS1, SYT2, LOC100130548, TOX4, TMED5, LINC00310, KANSL1, ZNF652, PCOLCE-AS1, GGA3, CEMIP, TEP1, GDPD3, GTF2IRD2P1,
H2BC8, SRPK3, COA1, TMEM167A, SOX4, ANGPTL4, VPS4B, LOC100287290, VPS33B, THRA, USP8, TMEM253, SMIM5, H2BC7, DKFZP586I1420, MAP2K6, FAM20A, MORF4L2, LOC440434, CYP3A7, THAP9-AS1, CYSRT1, MIR4653, FASTK, DNAAF8,
TAS2R68P, ATOH8, PLB1, TMEM164, ST20, SLC27A3, HSPB1, NSUN4, TSTD1, BPGM, IFI27, LOC148413, LOC100506473, INHBE, ZNF155, LOC100093631, PIN4, SEC22B, LOC100131564, TSLIG1, MKRN1, PEDS1, LYPLA2, RIPOR3, SERTAD3,
MCEE, CLSTN3, IRF2BP2, LITATS1, SLC16A4, ZBTB33, NME1-NME2, STK16, AKAP13, SUPT5H, AMMECR1, CDK5, SNORA71E, NPPA, FOXH1, ATG4A, RDH5, ZNF213-AS1, ATF4, ZMIZ1, RNF31, TMT1A, DNAJC30, LTB4R, BRCC3,
ESPN, LINC01176, YBX2, MAPK15, TRIM46, RNF43, COPG2, SPARCL1, LOC100379224, MAP3K5, CIMAP1B, CHRNB2, ZNF267, PIK3R3, GPBP1L1, MIR5047, STAMBP, ARHGAP27P1, ZNF224, PKDREJ, TMUB2, RTN2, PAGR1, SSBP3, ZNF3,
LOH12CR2, CIAO2A, CUL9, SH2D2A, RTCA-AS1, DCUN1D3, PSMG3, FNDC3A, GET3, NAGLU, PNCK, C1orf220, TOB1, ACSM3, MIR4315-1, WDR91, EDC3, SEC61G, HEXA, IRF3, USP3, PPP4R1L, ZNF432, PIGV, SLC7A7,
VWA5A, USP7, TAX1BP1, THOC2, PHKG2, TNFSF10, SNAPC2, MTHFD1L, MMAA, DDN, CYREN, LSMEM1, NR1D1, FOXJ3, AKR1A1, DEPP1, EGF, SACK1E, COG5, PIANP, CCT6A2P, ATP6V1G1, GABARAP, TMEM79, EFCAB12,
DRAM2, CPT1B, ABCB8, KCNJ13, PCYT2, DUS1L, ZNF407-AS1, GGNBP2, NARS1, ALOX12, GEMIN8P4, MTERF1, ZNF526, KLHL7, BTG1, SERPINF1, CDCP2, LPAR6, SYNC, PRDM1, PDE4DIP, LOC401320, SPDYE1, LCK, VCF1,
H3-5, SYNGAP1, METTL23, OSGEP, ZNF862, KCTD13, DCDC2B, CBLL1, SSU72, CCDC30, PMM2, UPK2, HLA-DMA, OAS1, TAFAZZIN, NSUN5P1, S1PR2, TBC1D3, RNF224, LOC653739, CLK3, LOC284009, NIT1, LOC100128077, KLF9,
STC2, SPSB2, TMC8, PJVK, TMEM140, CHKB-CPT1B, LINC00526, TBC1D17, C19orf25, TRIP4, TMEM102, KDM4A, CNOT4, ZNF277, LRRC69, COASY, SPATA32, DDX42, PIP4P1, CDIPTOSP, PLEKHH3, ACADVL, LOC642852, CCDC17, SEC11A,
DENND6B, PRDM2, H3-3B, GBP2, ST20-AS1, GLI1, P3H4, NT5C3A, TMEM69, FAM167B, SULT1A2, CCDC87, SMG1P5, STARD3, ANKRD65, FBXW9, LOC100289097, CCM2, SNX13, FAM107B, USP3-AS1, SLC7A8, CBX4, BAZ2B, LOC100147773,
RAB4B-EGLN2, LPCAT3, NUP42, IL11, DICER1-AS1, TMEM186, NME2, BCL2L2, SUZ12P1, TLE6, TRAF3IP2, RANBP17, LONRF3, ZNF446, LDAF1, LYRM1, STEEP1, IER5L, PRSS8, CLTC, SULT1A1, RUNDC1, XBP1, LOC284600, SEMA3A,
SLIT2, FBXL14, SOAT2, TEN1-CDK3, SEMA4A, UBA6, KIFC2, GSDMB, ARFIP1, SAMD9, SMIM12, CAPN3, INO80B-WBP1, STK17A, BAIAP2L2, CREBBP, SMARCD2, TNIK, PALM2AKAP2, CEACAM1, CCDC7, SRP14, ZNF436, ZNF830, PTBP2,
SCAND2P, KRIT1, NUDT18, CARD9, ZNF576, POLI, TMEM141, SMIM30, FTX, S100A14, IRGQ, LOC100130357, SIRT7, C1orf162, GYS1, KDM6B, NKIRAS2, ETV6, IL17RE, SMG8, ATP6AP1, LOC643072, TBC1D10A, ZNF154, ZNF75D,
PLAGL1, CHMP2A, PDE5A, ZNF766, ZCWPW1, CNPY4, RPEL1, ID1, GOLT1B, RING1, TCEA3, TNS3, C20orf204, ARMC7, MYH7B, CCDC159, MTF1, UBE2A, C4orf33, APEX1, NEU1, FAM47E, BBS4, MIR641, KLHL10,
HPDL, CFAP44, GPT, LRCH4, CFAP36, RHBDL1, GAL3ST4, LOC100505951, CCNP, UFSP1, NDUFA5, ZMYM6, SUSD2, TNPO3, ID2-AS1, FHDC1, PARP6, PSMD10, ALPK3, SNORA69, FAM186B, IREB2, FTCD, STX16, DPH5,
ATP7A, SKAP2, TRIM62, CCNT2, ZGLP1, ATP1A1, TMEM60, SLC5A2, LOC100130547, RBBP4, PIK3C2B
